# hyperphosphatemic familial tumoral calcinosis

Organism: Homo sapiens
Source: Alliance of Genome Resources disease annotations
Evidence codes: IAGP association of genotype and phenotype; IEA electronic annotation

A calcinosis characterized by autosomal recessive inheritance of elevated blood calcium levels and calcium phosphate crystals in cutaneous and subcutaneous tissues that has material basis in mutation in the GALNT3 gene, the FGF23 gene, or the KL gene.

Associated genes (4):
- KL (klotho): implicated via orthology, IEA based on Kl (Mmu) | implicated, IAGP
- GOLGB1 (golgin B1): implicated via orthology, IEA based on golgb1 (Dre)
- GALNT3 (polypeptide N-acetylgalactosaminyltransferase 3): implicated, IAGP | implicated via orthology, IEA based on Galnt3 (Mmu)
- FGF23 (fibroblast growth factor 23): implicated, IAGP

Identifier: DOID:0111063
Synonyms: cortical hyperostosis with hyperphosphatemia; familial hyperphosphatemic tumoral calcinosis/hyperphosphatemic hyperostosis syndrome; familial Teutschlaender disease; HFTC; HHS; hypercalcemic tumoral calcinosis
Parent terms: is a hyperphosphatemia; is a autosomal recessive disease; is a calcinosis; is a inherited metabolic disorder
